Phenotype: increased protein localization to endoplasmic reticulum
Species: Schizosaccharomyces pombe
Database: PomBase single-locus phenotype annotations
Description: A cell phenotype observed in the vegetative growth phase of the life cycle in which the localization of a protein to the endoplasmic reticulum is increased.
Identifier: FYPO:0006068
Synonyms: increased protein localisation to endoplasmic reticulum; increased protein localization to endoplasmic reticulum during vegetative growth; increased protein localization to ER
Parent terms: is a abnormal protein localization to endoplasmic reticulum during vegetative growth

Genes whose perturbation gives this phenotype (2):
- cpy1 (vacuolar carboxypeptidase Y): cpy1-G834R (amino_acid_mutation, Not assayed or wild type, microscopy) PMID:41259369
- mga2 (IPT/TIG ankyrin repeat-containing transcription regulator): mga2delta (deletion, microscopy) PMID:28202541
